establishment of mitotic spindle orientation
Saccharomyces cerevisiae S288C, Gene Ontology annotations

A cell cycle process that sets the alignment of mitotic spindle relative to other cellular structures.

Identifier: GO:0000132
Synonyms: establishment of spindle orientation involved in mitotic cell cycle; mitotic spindle orientation; orienting of mitotic spindle
Parent terms: is a establishment of mitotic spindle localization; is a establishment of spindle orientation
Aspect: biological process
Evidence codes: IBA biological aspect of ancestor; IEA electronic annotation; IGI genetic interaction; IMP mutant phenotype; IPI physical interaction; NAS non-traceable author statement

Genes annotated directly (18):
- ARP1 (actin-related protein 1): involved in, NAS PMID:18245366; IMP PMID:8069915
- ARP10 (Arp10p): involved in, NAS PMID:18245366
- BIK1 (Bik1p): involved in, IBA
- BNI1 (formin BNI1): involved in, IMP PMID:10085293
- DMA1 (ubiquitin-conjugating protein DMA1): involved in, IGI with DMA2 PMID:15146058; IGI with DMA2 PMID:22570619; IEA
- DMA2 (ubiquitin-conjugating protein DMA2): involved in, IGI with DMA1 PMID:15146058; IGI with DMA1 PMID:22570619; IEA
- DYN1 (dynein heavy chain): involved in, NAS PMID:8248224; IMP PMID:9281582
- DYN2 (dynein light chain): involved in, NAS PMID:8248224
- DYN3 (dynein light intermediate chain): involved in, NAS PMID:8248224
- JNM1 (Jnm1p): involved in, NAS PMID:18245366; IMP PMID:8138567
- KIP3 (tubulin-dependent ATPase KIP3): involved in, IMP PMID:16906148; IMP PMID:9281582
- LDB18 (Ldb18p): involved in, IMP PMID:18245366; NAS PMID:18245366
- MYO2 (myosin 2): involved in, IMP PMID:10984058; IPI with KAR9 PMID:10984058
- NIP100 (Nip100p): involved in, NAS PMID:18245366; IMP PMID:9658168; IBA
- PAC1 (Pac1p): involved in, IEA
- PAC11 (dynein intermediate chain): involved in, NAS PMID:8248224
- SHP1 (protein phosphatase regulator SHP1): involved in, IBA
- SNF1 (AMP-activated serine/threonine-protein kinase catalytic subunit SNF1): involved in, IGI with DYN1 (happens during mitotic metaphase) PMID:29643469; IGI with KAR9 (happens during mitotic metaphase) PMID:29643469; IMP (happens during mitotic metaphase) PMID:29643469

Complexes and other annotated entities (2):
- Cytoplasmic dynein complex: involved in, NAS PMID:8248224
- Dynactin complex: involved in, NAS PMID:18245366
